Therapeutic Target Database, successful target

Drugs by highest clinical status
Approved: Carbimazole (inhibitor); Methimazole (inhibitor); Propylthiouracil (inhibitor)
Investigative: TPO gene plasmid (modulator)

Function: Iodination and coupling of the hormonogenic tyrosines in thyroglobulin to yield the thyroid hormones T(3) and T(4).
EC number: EC 1.11.1.8
Class: Peroxidases
Synonyms: Thyroperoxidase; TPO
Gene: TPO
Target: Thyroid peroxidase (TPO)
